cytoplasmic stress granule
Danio rerio, Gene Ontology annotations

A dense aggregation in the cytosol composed of proteins and RNAs that appear when the cell is under stress.

Identifier: GO:0010494
Synonyms: cytoplasmic mRNP granule; stress granule
Parent terms: is a cytoplasmic ribonucleoprotein granule
Aspect: cellular component
Evidence codes: IBA biological aspect of ancestor; IEA electronic annotation; ISS sequence or structural similarity

Genes annotated directly (3):
- igf2bp1 (insulin like growth factor 2 mRNA binding protein 1): is active in, IBA | located in, ISS; IEA
- igf2bp3 (insulin like growth factor 2 mRNA binding protein 3): is active in, IBA | located in, ISS; IEA
- g3bp1 (G3BP stress granule assembly factor 1): is active in, IBA | located in, IEA

Genes annotated directly: located in, IEA (9):
lin28aa, casc3, g3bp2b, rbpms, zgc:103482, eif3ba, tial1, dhx36, csde1

Genes annotated directly: is active in, IBA (15):
larp4b, ddx61, fxr1, igf2bp2b, stau2, rc3h1b, atxn2l, igf2bp2a, larp4aa, ddx6, larp1, nufip2, atxn2, rock1, pabpc1a

Genes annotated directly: located in, ISS; IEA (4):
- lin28ab (lin-28 RNA binding posttranscriptional regulator Ab)
- mcrip1 (MAPK regulated corepressor interacting protein 1)
- rbpms2a (RNA binding protein, mRNA processing factor 2a)
- ythdf2 (YTH N6-methyladenosine RNA binding protein F2)
